Dlc1
Mus musculus, miEAA, miRTarBase mature

microRNAs (8):
mmu-let-7b-5p, mmu-miR-1194, mmu-miR-15a-5p, mmu-miR-185-5p, mmu-miR-340-5p, mmu-miR-3473a, mmu-miR-741-3p, mmu-miR-882
